Organism: Arabidopsis thaliana
Source: Plant Cistrome DAP-seq (O'Malley et al. 2016)
Assay: DAP-seq on native, methylated leaf genomic DNA
Peaks: 1611
Target rule: peak summit from 1,000 bp upstream to 200 bp downstream of the gene start

Genes with a peak near their start (495):
ABCG31, ABCI17, ACD32.1, ADK2, ADL6, AGD6, AGD7, AP19, APY1, ARF3, ARR15, ASD1, AT1G01230, AT1G01970, AT1G03670, AT1G04420, AT1G04700, AT1G05720, AT1G06470, AT1G06510, AT1G06515, AT1G06900, AT1G07070, AT1G07470, AT1G07885,
AT1G09195, AT1G09200, AT1G11560, AT1G11620, AT1G13880, AT1G13910, AT1G14060, AT1G14070, AT1G14650, AT1G16858, AT1G16860, AT1G17160, AT1G17410, AT1G18160, AT1G19397, AT1G20460, AT1G20515, AT1G20790, AT1G20795, AT1G21738, AT1G27710, AT1G30880, AT1G32220, AT1G32225, AT1G34041,
AT1G34340, AT1G43690, AT1G45160, AT1G45163, AT1G50000, AT1G50410, AT1G50575, AT1G51400, AT1G52350, AT1G52360, AT1G52640, AT1G52650, AT1G53660, AT1G55625, AT1G57590, AT1G57620, AT1G59970, AT1G60070, AT1G61170, AT1G61780, AT1G61790, AT1G61860, AT1G62020, AT1G63840, AT1G64650,
AT1G66070, AT1G66450, AT1G71410, AT1G71940, AT1G72020, AT1G72030, AT1G74370, AT1G74929, AT1G75960, AT1G76640, AT1G78895, AT1G79660, AT2G01023, AT2G01100, AT2G01560, AT2G02410, AT2G03930, AT2G04080, AT2G04845, AT2G04850, AT2G10921, AT2G12461, AT2G14255, AT2G14835, AT2G15042,
AT2G15240, AT2G16510, AT2G16630, AT2G17705, AT2G18830, AT2G18840, AT2G19180, AT2G21390, AT2G22070, AT2G22900, AT2G24615, AT2G24780, AT2G29020, AT2G29679, AT2G30050, AT2G30120, AT2G32310, AT2G32840, AT2G33950, AT2G33960, AT2G33970, AT2G34060, AT2G36650, AT2G37240, AT2G39725,
AT2G39860, AT2G39960, AT2G40280, AT2G41360, AT2G42770, AT2G42955, AT2G43540, AT2G44060, AT2G44925, AT2G45780, AT2G46560, AT3G01160, AT3G01400, AT3G02630, AT3G04780, AT3G04860, AT3G06868, AT3G07790, AT3G08630, AT3G10350, AT3G10526, AT3G10750, AT3G11880, AT3G13061, AT3G13062,
AT3G13277, AT3G14670, AT3G14780, AT3G16650, AT3G16750, AT3G17190, AT3G17400, AT3G18779, AT3G19520, AT3G25099, AT3G25719, AT3G25720, AT3G27220, AT3G27900, AT3G28140, AT3G28430, AT3G28715, AT3G29633, AT3G30456, AT3G41761, AT3G43110, AT3G43240, AT3G43250, AT3G43540, AT3G44428,
AT3G45630, AT3G45940, AT3G46600, AT3G49720, AT3G50123, AT3G50550, AT3G52765, AT3G53490, AT3G54400, AT3G57785, AT3G58180, AT3G60450, AT3G61010, AT3G61180, AT3G61340, AT3G62280, AT3G62285, AT3G62360, AT3G62422, AT4G00525, AT4G02540, AT4G02630, AT4G02725, AT4G03090, AT4G03580,
AT4G04190, AT4G08520, AT4G09190, AT4G12640, AT4G12650, AT4G12810, AT4G12840, AT4G12850, AT4G12930, AT4G12940, AT4G14272, AT4G14490, AT4G14500, AT4G16710, AT4G18060, AT4G18070, AT4G19070, AT4G19090, AT4G20290, AT4G21170, AT4G21950, AT4G22235, AT4G24370, AT4G24380, AT4G27840,
AT4G29120, AT4G31420, AT4G31430, AT4G31470, AT4G31480, AT4G31490, AT4G32285, AT4G33540, AT4G34215, AT4G34790, AT4G35940, AT4G36420, AT4G36648, AT4G38932, AT4G38940, AT4G40040, AT4G40042, AT5G04670, AT5G07572, AT5G09443, AT5G09445, AT5G09450, AT5G09850, AT5G12850, AT5G13230,
AT5G13720, AT5G14050, AT5G14430, AT5G16300, AT5G16375, AT5G17190, AT5G17680, AT5G20100, AT5G20600, AT5G20610, AT5G20885, AT5G22760, AT5G23390, AT5G24340, AT5G24480, AT5G24490, AT5G27950, AT5G27967, AT5G28040, AT5G28150, AT5G28465, AT5G35160, AT5G35740, AT5G35926, AT5G37930,
AT5G38212, AT5G39250, AT5G40190, AT5G42090, AT5G42150, AT5G42470, AT5G42530, AT5G43020, AT5G43455, AT5G43670, AT5G44040, AT5G44050, AT5G44585, AT5G45560, AT5G46090, AT5G46230, AT5G46630, AT5G47390, AT5G47480, AT5G47890, AT5G48412, AT5G48710, AT5G49540, AT5G51440, AT5G51570,
AT5G51790, AT5G52550, AT5G52552, AT5G52980, AT5G52990, AT5G53310, AT5G54050, AT5G54830, AT5G55790, AT5G55800, AT5G57460, AT5G58000, AT5G59450, AT5G59732, AT5G59945, AT5G60140, AT5G60820, AT5G60930, AT5G60940, AT5G61620, AT5G61910, AT5G64150, AT5G65260, AT5G65910, ATGRIP,
ATI2, ATK5, ATMDAR2, ATRER1C1, BGLU22, BLOS2, BZIP28, BZIP53, c-NAD-MDH1, CAS1, CB5-E, CBL8, CCX4, CDC6, CDT1A, CEF, CEV1, CFIM-25, CJD1, CLC-F, CLPX, CNX2, COL3, CPK2, CPN20,
cPT1, CSI1, CYP79A4P, DAL1, DEG9, DET1, DL1C, dNK, DOT3, DPD1, DRL1, ECA1, ECP63, EDA10, EGY2, EMB2761, ERF1-1, EYE, FACE2, FDM3, FIP1[V], FZR2, GAPB, GASA4, GNA1,
GONST4, GRF3, GTE2, GTE7, GXM2, HO3, HSBP, HSP91, HTA11, KINESIN-13A, KUP5, LCR53, LCR75, LETM1, LGO, LIP1, LOG7, LOG8, LRS1, MAT3, MCC1, MEE53, MEE55, MIR319a, MIR403,
MIR774a, MIR859, MLO14, MNS2, MTACP-1, MTHFR1, MTO3, MUR1, MYA2, MYB70, MYB89, NBS1, NDL1, NFXL2, NLM1, NOP10, NPX1, NUDT11, ORC1B, OTP43, p24beta2, PDC2, PDIL5-2, PEN2, PP2A,
PPCK1, PR5, PSD1, RABG3A, RABH1c, RABH1e, RAD23B, RAD5, RAN3, RCE1, RGTA1, RHC2A, RPA70D, RRP4, RS31a, RTFL12, RTFL8, SAB, SAM1, SCAMP3, SEP2, SETH3, SHM4, SIC, SIP1;2,
SKL2, SLOMO, SMT1, SMT3, SNM1, SNRK2.4, SOUL-1, SP1L3, SPL14, SPR1, SQE2, STR16, SUB1, SUO, SUT2, SYTA, TBL1, TBL13, TBL6, TCP8, TFIIIA, TGH, THO1, TIC21, TMN1,
TOC34, TRFL3, TRN1, TUA2, TUA3, TUA4, TUB1, Tudor1, UBQ1, UGD2, UGD3, USP, VAMP721, VAP27-1, VPS28-2, VTI1B, WPP2, WRKY36, XRCC3, YSL7

Regulon: GATA4 binding targets
Family: C2C2gata
Product: GATA transcription factor 4
GEO sample: GSM1925217
